# ovulation cycle process (GO:0022602)

Organism: Homo sapiens
Source: miEAA, GO Annotations indirect mature

microRNAs (2):
- hsa-miR-513a-3p
- hsa-miR-148b-3p
